# ubiquitin-protein transferase inhibitor activity

Organism: Saccharomyces cerevisiae S288C
Source: Gene Ontology annotations
Aspect: molecular function
Evidence codes: IDA direct assay; IGI genetic interaction; IMP mutant phenotype

Binds to and stops, prevents or reduces the activity of a ubiquitin-protein transferase.

Genes annotated directly (1):
- ACM1 (Acm1p): enables, IDA (has input CDH1) PMID:18498748; IGI with CDH1 PMID:18498748; IMP PMID:18498748; IDA (has input CDH1) PMID:18519589; 2 more

Further genes annotated to more specific terms (2):
- TYC1 (Tyc1p)
- MND2 (Mnd2p)

Identifier: GO:0055105
Parent terms: is a enzyme inhibitor activity; is a ubiquitin-protein transferase regulator activity
Child terms with annotated genes: ubiquitin ligase inhibitor activity (2)
